Organism: Drosophila melanogaster
Source: Gene Ontology annotations
Aspect: biological process
Evidence codes: IMP mutant phenotype; ISS sequence or structural similarity

Genes annotated directly (9):
- Dsp1 (Dorsal switch protein 1): involved in, IMP PMID:16299391
- CG5708 (uncharacterized protein): involved in, ISS PMID:15175252
- C15 (C15): involved in, IMP PMID:15680373
- al (aristaless): involved in, IMP PMID:15680373
- Pax (Paxillin): involved in, IMP PMID:15657426
- dachs (dachs): involved in, IMP PMID:16735478
- ap (apterous): involved in, IMP PMID:15175252
- Bx (Beadex): involved in, IMP PMID:15175252
- noc (no ocelli): involved in, IMP PMID:14757638

Shown not to apply (1):
- elB (elbow B): involved in, IMP PMID:14757638

Further genes annotated to more specific terms (87):
arr, B-H1, B-H2, bab1, bab2, bowl, btd, Cdk8, CG42674, CG43658, CG46491, CycC, Cyp18a1, dac, dally, Delta, disco, Dll, Drak, drm, ds, dve, dysf, Egfr, Exn,
fj, fng, ftz-f1, GEFmeso, Gug, H15, hh, hop, hth, hyx, jing, kto, l(3)psg2, lbe, lbl, lgs, Lim1, Mad, Med, mid, N, odd, osa, ovo, Pak,
pnt, Poxn, Pura, Ras85D, rept, rho, Rho1, RhoGAP15B, RhoGAP16F, RhoGAP19D, RhoGAP54D, RhoGAP5A, RhoGAP68F, RhoGAP71E, RhoGAP92B, RhoGEF64C, rl, rn, ru, sd, Ser, skd, sob, Sos, Sp1,
ss, Su(dx), Su(H), TfAP-2, tgo, trio, tsh, tsr, Ubx, vg, vn, wls

GO term: leg disc development
Progression of the leg imaginal disc over time, from its initial formation through to its metamorphosis to form adult structures including the leg, coxa and ventral thoracic pleura.
Identifier: GO:0035218
Parent terms: is a imaginal disc development
Child terms with annotated genes: leg disc morphogenesis (74); leg disc pattern formation (20)
